Organism: Candida albicans SC5314
Source: Gene Ontology annotations
Aspect: molecular function
Evidence codes: IBA biological aspect of ancestor

Genes annotated directly (3):
- KIP1 (Kip1p): enables, IBA
- KIP3 (tubulin-dependent ATPase): enables, IBA
- KIP4 (Kip4p): enables, IBA

GO term: plus-end-directed microtubule motor activity
A motor activity that generates movement along a microtubule toward the plus end, driven by ATP hydrolysis.
Identifier: GO:0008574
Synonyms: ATP-dependent microtubule motor activity, plus-end-directed; ATP-dependent plus-end-directed microtubule motor activity; microtubule motor activity, plus-end-directed; plus-end-directed ATP-dependent microtubule motor activity
Parent terms: is a microtubule motor activity
